Organism: Xenopus laevis
Source: Gene Ontology annotations
Aspect: molecular function
Evidence codes: IEA electronic annotation

Genes annotated directly (1):
- nqo1.L: enables, IEA

GO term: NAD(P)H dehydrogenase (quinone) activity
Catalysis of the reaction: NAD(P)H + H+ + a quinone = NAD(P)+ + a quinol.
Identifier: GO:0003955
Parent terms: is a oxidoreductase activity, acting on NAD(P)H, quinone or similar compound as acceptor
Child terms with annotated genes: NADH dehydrogenase (quinone) (non-electrogenic) activity (1)
